Disease: nervous system disease
Species: Mus musculus
Database: Rat Genome Database disease ontology annotations
Description: A disease of anatomical entity that is located in the central nervous system or located in the peripheral nervous system.
Identifier: DOID:863
Synonyms: nervous system diseases; nervous system disorder; nervous system disorders; neurological disorder; neurological disorders; neurologic disorder
Parent terms: is a disease of anatomical entity
Child terms with annotated genes: sensory system disease (9808); alpha-methylacyl-CoA racemase deficiency (1); Norrie disease (3); intestinal pseudo-obstruction (28); neurodegenerative disease (2431); congenital nervous system abnormality (902); central nervous system disease (7000); toxic encephalopathy (212); autoimmune disease of the nervous system (382); peripheral nervous system disease (2647); herpes zoster (5); Neurocutaneous Syndromes (67); BILIARY, RENAL, NEUROLOGIC, AND SKELETAL SYNDROME (1); Nerve Injuries (47); Neurologic Manifestations (10349); Chronobiology Disorders (24); Congenital Cataracts, Facial Dysmorphism, and Neuropathy (2); Nervous System Trauma (618); Infantile-Onset Multisystem Neurologic, Endocrine, and Pancreatic Disease (2); Nervous System Malformations (1487); Nervous System Neoplasms (2738); Polyglucosan Body Disease, Adult Form (1); LETM1-ASSOCIATED CLINICAL SPECTRUM WITH PREDOMINANT NERVOUS SYSTEM INVOLVEMENT (1)
Further genes annotated only to more specific terms: 11675
Evidence codes: EXP inferred from experiment; ISO sequence orthology

Genes annotated directly (53):
- Abcb1a (ATP-binding cassette, sub-family B member 1A): ISO from CTD PMID:17015054
- Abcc2 (ATP-binding cassette, sub-family C member 2): ISO from CTD PMID:21064136
- Abcg2 (ATP binding cassette subfamily G member 2 (Junior blood group)): ISO from CTD PMID:21064136
- Ache (acetylcholinesterase): ISO from CTD PMID:22240983
- Adrb2 (adrenergic receptor, beta 2): ISO from CTD PMID:21245421
- Arfgap1 (ARF GTPase activating protein 1): ISO from CTD PMID:20805988
- Ascl1 (achaete-scute family bHLH transcription factor 1): ISO from CTD PMID:23203475
- Atf3 (activating transcription factor 3): ISO from CTD PMID:18701217
- Bdnf (brain derived neurotrophic factor): ISO from CTD PMID:22240983
- Camkk1 (calcium/calmodulin-dependent protein kinase kinase 1, alpha): ISO from CTD PMID:21245421
- Casp3 (caspase 3): ISO from CTD PMID:12196588
- Casp9 (caspase 9): ISO from CTD PMID:11150333
- Chrna4 (cholinergic receptor, nicotinic, alpha polypeptide 4): ISO from CTD PMID:20805988
- Csf3 (colony stimulating factor 3 (granulocyte)): ISO from CTD PMID:17047649
- Cyp2c29 (cytochrome P450, family 2, subfamily c, polypeptide 29): ISO from CTD PMID:21245421
- Cyp2c65 (cytochrome P450, family 2, subfamily c, polypeptide 65): ISO from CTD PMID:21245421
- Dhfr (dihydrofolate reductase): ISO from CTD PMID:21064136
- Dpyd (dihydropyrimidine dehydrogenase): ISO from CTD PMID:16435204
- En1 (engrailed 1): ISO from CTD PMID:21892157
- Fos (Fos proto-oncogene, AP-1 transcription factor subunit): ISO from CTD PMID:12890883
- Foxg1 (forkhead box G1): ISO from CTD PMID:23203475
- Gfap (glial fibrillary acidic protein): ISO from CTD PMID:10773198
- Gusb (glucuronidase, beta): ISO from CTD PMID:7073948
- Hes5 (hes family bHLH transcription factor 5): ISO from CTD PMID:23203475
- Id3 (inhibitor of DNA binding 3): ISO from CTD PMID:21245421
- Kcnq2 (potassium voltage-gated channel, subfamily Q, member 2): ISO from CTD PMID:20805988
- Mthfr (methylenetetrahydrofolate reductase): ISO from CTD PMID:21064136
- Mtrr (5-methyltetrahydrofolate-homocysteine methyltransferase reductase): ISO from CTD PMID:21064136
- Neurod1 (neurogenic differentiation 1): ISO from CTD PMID:23203475
- Nfatc2 (nuclear factor of activated T cells, cytoplasmic, calcineurin dependent 2): ISO from CTD PMID:21245421
- Ngf (nerve growth factor): ISO from CTD PMID:15093677
- Nod1 (nucleotide-binding oligomerization domain containing 1): ISO from CTD PMID:11158245
- Nos1 (nitric oxide synthase 1, neuronal): ISO from CTD PMID:9495865
- Notch1 (notch 1): ISO from CTD PMID:23203475
- Penk (preproenkephalin): ISO from CTD PMID:12030189
- Pnpla6 (patatin-like phospholipase domain containing 6): ISO from CTD PMID:8211998
- Prodh (proline dehydrogenase): ISO from CTD PMID:17412540
- Ptgs2 (prostaglandin-endoperoxide synthase 2): ISO from CTD PMID:10698006
- Scn8a (sodium channel, voltage-gated, type VIII, alpha): ISO from CTD PMID:15170223
- Selenop (selenoprotein P): ISO from CTD PMID:14704310
- Serpine1 (serine (or cysteine) peptidase inhibitor, clade E, member 1): ISO from CTD PMID:21245421
- Shmt1 (serine hydroxymethyltransferase 1 (soluble)): ISO from CTD PMID:21064136
- Slc10a2 (solute carrier family 10, member 2): ISO from CTD PMID:21245421
- Slc18a2 (solute carrier family 18 (vesicular monoamine), member 2): ISO from CTD PMID:12890883
- Slc19a1 (solute carrier family 19 (folate transporter), member 1): ISO from CTD PMID:21064136
- Slc2a1 (solute carrier family 2 (facilitated glucose transporter), member 1): ISO from CTD PMID:23452774
- Slc6a3 (solute carrier family 6 (neurotransmitter transporter, dopamine), member 3): ISO from CTD PMID:12890883
- Sod1 (superoxide dismutase 1, soluble): ISO from CTD PMID:11158245
- Tnf (tumor necrosis factor): ISO from CTD PMID:14999072
- Trp53 (transformation related protein 53): EXP from CTD PMID:9369336
- Ttc19 (tetratricopeptide repeat domain 19): ISO from CTD PMID:21278747
- Ttpa (tocopherol (alpha) transfer protein): ISO from CTD PMID:11752462
- Tyms (thymidylate synthase): ISO from CTD PMID:21064136
